Organism: Homo sapiens
Source: UniBind robust binding sites (part 3 of 10)
Method: ChIP-seq peaks with a well-placed motif match, within 1000 bases of a transcription start site; from most of the collection's experiments

Genes with a site, most supported first, continued:
PLSCR1, ENSG00000240216, SERP1, ERICH6-AS1, SIAH2, ENSG00000289005, MBNL1, MBNL1-AS1, AC104411.1, NMD3, LINC01322, ENSG00000244039, ECT2, MFN1, USP13, MCF2L2, KLHL6, YEATS2, PARL, RPSAP31, ENSG00000283765, ABCC5-AS1, THPO, ENSG00000289500, MAGEF1,
SENP2, ETV5, DNAJB11, GPS2P2, TP63, LOC102724877, ENSG00000232874, ENSG00000214145, LINC01968, XXYLT1, SDHAP2, SMBD1P, TFRC, PCYT1A, NCBP2, NCBP2AS2, ENSG00000272989, AC024560.1, AC024560.5, ENSG00000236246, RNF212-DT, CTBP1, FAM53A, POLN, HAUS3,
ENSG00000290263, ZFYVE28, CFAP99, RNF4, AL121750.1, ENSG00000250986, STX18, MRFAP1L2, LINC02482, LINC02481, MRFAP1L1, MIR3138, ENSG00000250634, PACRGL, AC133961.1, SMIM14, SMIM14-DT, LOC105374428, COMMD8, LOC107986277, ATP10D, ENSG00000286294, DANCR, LOC107986281, MIR4449,
GSX2, KDR, TMEM165, CEP135, PAICS, PPAT, GRSF1, AREG, PARM1, SCARB2, BMP2K-DT, RASGEF1B, LOC124900890, ENSG00000250325, SCD5, ENSG00000250677, CDS1, ARHGAP24, PKD2, HERC6, PDLIM5, BANK1, ENSG00000248161, MANBA, CISD2,
EGF, ENSG00000249519, ENSG00000243280, ANK2, ARLN, ENSG00000250938, ENSG00000250322, HSPA4L, PGRMC2, RN7SL382P, NDUFC1, NAA15, RAB33B-AS1, RAB33B, LOC105377451, ENSG00000286320, RN7SKP253, ENSG00000290022, ABCE1, ENSG00000285713, DCLK2, FHIP1A-DT, MIR4453HG, MIR4453, TMEM131L,
GLRB, AC093788.1, MARCHF1, APELA, KLHL2, SH3RF1, SPATA4, NEIL3, DCTD, TRAPPC11, ENSG00000249096, AC099343.2, CENPU, LINC01093, SORBS2-AS1, FAM149A, PLEKHG4B, BRD9, TRIP13, NKD2, ENSG00000279908, ICE1-DT, TENT4A, ENSG00000271980, MARCHF6,
MARCHF6-DT, LINC02212, ENSG00000279979, ENSG00000278865, OTULIN, OTULIN-DT, BASP1, BASP1-AS1, GOLPH3, ENSG00000272086, MTMR12, RANBP3L, ENSG00000251131, ANXA2R, ANXA2R-AS1, ENSG00000289056, SNX18, ANKRD55-AS1, GAPT, HTR1A, NLN, SGTB, TILRLS, PIK3R1, ENSG00000215006,
HEXB, FAM169A, ENSG00000271714, ENSG00000285000, LHFPL2, ENSG00000250330, AC008496.3, ZFYVE16, ENSG00000289317, POLR3G, MBLAC2, ENSG00000272523, ENSG00000289260, MAN2A1, EPB41L4A-DT, MCC, LOC105379130, ATG12, LVRN, COMMD10, ENSG00000271918, LOC124900192, DMXL1, ENSG00000249494, SNX24,
CEP120, ENSG00000250602, LMNB1, MARCHF3, AC011416.3, SLC12A2, SLC12A2-DT, SEPTIN8, LOC105379178, ENSG00000280104, XTBD1, AC005355.1, SEC24A, SAR1B, PCBD2, ENSG00000279799, KLHL3, ENSG00000280987, SNHG4, CYSTM1, VTRNA1-1, ENSG00000292256, ENSG00000249881, ENSG00000225869, PRELID2,
GPR151, PCYOX1L, ENSG00000253618, ENSG00000253865, ARHGEF37, PPARGC1B, MIR378A, LARP1, MIR378H, MRPL22, LSM11, UBLCP1, ENSG00000288764, ATP10B, AC011363.1, ENSG00000253978, PANK3, DOCK2, KCNIP1, ENSG00000253445, LINC01485, ENSG00000289731, SIMC1, RNF44, SLC34A1,
TMED9, RMND5B, MAML1, LTC4S, SQSTM1, SNORD96A, SNORD95, ENSG00000230433, SERPINB8P1, NRN1, MIR7853, MIR5683, AL136361.1, LOC105374910, C6orf52, TMEM170B, SIRT5, RNU6-1114P, ENSG00000289863, E2F3, C6orf62, LINC02828, RIPOR2, H3C10, AL121944.1,
ZSCAN26, ENSG00000276302, ENSG00000225173, TRIM26BP, PRR3, MDC1, MIR4640, PSORS1C1, HCG27, AL662844.4, ENSG00000230994, MICB, MICB-DT, DDX39B, SNORD84, LTB, MPIG6B, DDAH2, C2, ENSG00000284829, PSMB8-AS1, PSMB9, HSD17B8, SYNGAP1, IP6K3,
LEMD2, LINC01016, KRT18P9, MIR6835, MAPK14, MAPK13, ENSG00000285888, PIM1, ZFAND3, ZFAND3-DT, TREM2, MDFI, PRICKLE4, ENSG00000223946, TRERF1, UBR2, KLHDC3, CUL7, EXOSC8P1, AL136131.2, LOC124901321, TMEM63B, MRPL14, HSP90AB1, TMEM14A,
ENSG00000231441, OGFRL1, CDC50A, TMEM30A-DT, UBE3D, ME1, POPDC1, POPDC1-AS1, QRSL1, SEC63, ENSG00000272476, CD164, AL359711.2, SLC16A10, FYN, FYN-DT, RNU6-194P, AL078600.1, PKIB, RNF146, AKAP7, SLC18B1, AL355881.1, AL596188.1, LOC124901407,
PEX7, CITED2, AL138916.1, STXBP5-AS1, ENSG00000215223, GINM1, CNKSR3, LOC101928868, ENSG00000288520, MIR1202, SYNJ2-IT1, AL139330.1, SERAC1, GTF2H5, LINC02901, TAGAP-AS1, IGF2R, ENSG00000280991, PRR18, RAMACL, ENSG00000249141, PHF10, AL354892.1, AL354892.2, LINC03014,
LINC03015, LOC116435278, PDGFA-DT, MIR339, AC073957.1, GPR146, ENSG00000205971, MIR4655, BRAT1, ENSG00000288792, CARD11, RNF216P1, MIR589, CYTH3, GRID2IP, ENSG00000155070, BZW2, HDAC9, IL6, KLHL7, ENSG00000230658, SNX10, HOXA-AS3, CPVL, FKBP14,
ZNRF2, ENSG00000196295, LSM5, BBS9, RP9, LINC03013, GPR141, ENSG00000290149, TRGV5P, ENSG00000188185, INHBA, C7orf25, STK17A, URGCP, URGCP-MRPS24, DBNL, ENSG00000288746, PGAM2, MIR6838, TMED4, AC004938.2, H2AZ2, IKZF1, CHCHD2, ZNF138,
LINC00174, KCTD7, ENSG00000284461, TMEM248, RN7SL43P, AUTS2, SBDSP1, BCL7B, TBL2, MIR4284, CLDN4, ELN, MIR590, LAT2, ENSG00000289059, YWHAG, DTX2, CCDC146, ENSG00000214439, ENSG00000291121, PCLO, ELAPOR2, DMTF1, DMTF1-AS1, STEAP1,
CLDN12, ENSG00000273299, CASD1, PON1, CCZ1P1, LMTK2, ZSCAN21, GAL3ST4, CASTOR3P, NYAP1, AC092849.3, ENSG00000289886, GNB2, GIGYF1, TRIP6, MIR6875, TRIM56, CUX1, SH2B2, MIR4467, AC004917.1, PIK3CG, SLC26A4, CBLL1, CBLL1-AS1,
AC006159.1, MET, ENSG00000288881, LOC105375501, MIR96, MIR183, ENSG00000290319, ENSG00000277269, MKLN1, AKR1B1, CYREN, AC083862.3, CNOT4, ENSG00000242736, TRBV8-1, TRBV12-5, AC244472.1, ZNF398, LOC155060, ZNF746, ATP6V0E2, ATP6V0E2-AS1, AC092681.2, CHPF2, MIR671,
AC099552.3, AC099552.5, RBM33-DT, AC009403.2, MNX1, ENSG00000243479, RPS27AP12, DNAJB6, AC004863.1, VIPR2, FBXO25, ERICH1, ARHGEF10, KBTBD11, KBTBD11-AS1, AC245519.1, MCPH1, MCPH1-DT, AGPAT5, ENSG00000249898, PRAG1, PPP1R3B, ENSG00000248538, XKR6, NAT1,
NPM2, NUDT18, REEP4, SORBS3, PDLIM2, PEBP4-AS1, TNFRSF10A, TNFRSF10A-DT, ENSG00000289461, SDAD1P1, SCARA5, NUGGC, EXTL3, TTI2, AC124067.1, EIF4EBP1, TACC1, NKX6-3, VDAC3, CHRNB3, LOC124902100, RNU6ATAC32P, CHCHD7, CA8, ENSG00000251396,
AC022182.1, ENSG00000253894, RN7SKP29, TERF1, ELOC, PAG1, SNX16, LINC02235, RIPK2, NBN, TMEM64, RUNX1T1, CIBAR1, AC084346.1, PDP1, MIR378D2HG, DPY19L4, UQCRB, UQCRB-AS1, POLR2K, RNF19A, YWHAZ, RN7SL685P, ZNF706, AC016405.2,
LOC101927588, SQLE, SQLE-DT, ENSG00000253438, PVT1, KCNQ3, AF228727.1, AC105180.2, KCNK9, ENSG00000289741, ENSG00000280326, DENND3, ENSG00000280035, AC100803.3, ENSG00000271959, LYPD2, LY6E, TOP1MT, LOC100310756, ENSG00000255050, NAPRT, ENSG00000279605, ENSG00000181135, AC109322.2, GRINA,
MIR6846, SHARPIN, VPS28, AC084125.1, TMEM276-ZFTRAF1, GPT, SLC33A2, AC084125.4, ZNF250, DOCK8-AS1, SMARCA2, VLDLR, VLDLR-AS1, INCR1, AL161443.1, ENSG00000288876, RRAGA, AL391834.2, ACER2, AL391834.3, CDKN2A, CDKN2B-AS1, AL449423.1, RNA5SP280, ACO1,
DFFBP1, B4GALT1-AS1, PRSS3, MYORG, PIGO, PIGO-AS1, CD72, CA9, TPM2, GBA2, NPR2, HINT2, MELK, TOMM5, ENSG00000256966, ENSG00000224185, TRPM3, ENSG00000289163, IDNK, AGTPBP1, ISCA1, SYK, CENPP, SUSD3, AL390760.1,
AL133477.2, XPA, ENSG00000229338, ALDOB, ENSG00000270982, PALM2AKAP2, TXN, GNG10, SUSD1, INIP, RNF183, MIR455, AKNA, B3GALT9, PHF19, C5, ZBTB6, MIR181A2HG, WDR38, GOLGA1, AL450263.1, ENSG00000234771, MIR3154, PKN3, PHYHD1,
DOLPP1, AL592211.2, AL157938.4, POMT1, SURF4, DBH, LHX3, ENSG00000279813, SNAPC4, INPP5E, DIPK1B, LCN12, LCNL1, SAPCD2, UAP1L1, LRRC26, MIR3621, ENSG00000261793, RNF229, RNF224, TUBB4B, ENSG00000270259, PNPLA7, ENSG00000255585, ENSG00000278130,
SLC25A6, ENSG00000169093, AKAP17A, ENSG00000289620, CLCN4, TRAPPC2, ENSG00000223498, REPS2, ENSG00000237836, RPS6KA3, GK, TAB3, MIR1587, CXorf38, USP9X, SLC38A5, PQBP1, TIMM17B, IQSEC2, MAGEH1, MIR4536-2, MIR4536-1, KLF8, AMER1, AL356317.2,
ZC3H12B, ZC4H2, OGT, FAM199X, MORC4, SEPTIN6, ENSG00000279601, FIRRE, STK26, RAP2C, RAP2C-AS1, AC244197.2, EOLA1-DT, ENSG00000224963, SRPK3, IDH3G, HCFC1, TMEM187, RPL10, TAFAZZIN, G6PD, IKBKG, AL645608.4, PERM1, HES4,
AL645608.5, LOC100288175, MIR200B, MIR200A, TTLL10, TTLL10-AS1, ACAP3, PUSL1, INTS11, CPTP, AURKAIP1, NDUFB4P8, CCNL2, ENSG00000225905, ANKRD65, TMEM278, ATAD3B, ENSG00000284740, MIB2, MMP23B, ENSG00000227775, CALML6, AL590822.2, AL513477.2, ENSG00000228037,
AL592464.2, AL590438.1, CCDC27, SMIM1, RN7SL574P, AL805961.1, HES3, MIR4252, AL031848.1, TNFRSF25, TNFRSF9, AL034417.4, SLC45A1, MIR6728, ENSG00000232663, CA6, SLC2A7, GPR157, ENSG00000289914, H6PD, SPSB1, BX323043.1, LINC02606, AL928921.1, ENSG00000233268,
CTNNBIP1-AS1, AL357140.4, TMEM274P, RPL21P21, RN7SL731P, AL139424.2, CENPS, CENPS-CORT, AL354956.1, MASP2, ENSG00000253086, ENSG00000238173, NPPB, RNU5E-4P, PLOD1, RNU6-777P, TNFRSF1B, MIR7846, AADACL3, PRAMEF35P, PRAMEF18, AC243961.1, AL357873.1, KAZN, TMEM51-AS2,
ENSG00000215720, FHAD1, CASP9, ENSG00000235084, RNU7-179P, ENSG00000236500, TMEM82, FBLIM1, SPEN-AS1, TBC1D3P6, ENSG00000275503, CLCNKA, CLCNKB, AL451042.1, AL109627.1, CROCCP3, ENSG00000225710, CROCCP2, ENSG00000283773, ENSG00000186301, AL137798.2, ENSG00000268869, ENSG00000286898, AL049569.1, PADI2,
PADI1, PADI4, PADI6, RCC2, ENSG00000290096, ARHGEF10L, ENSG00000236648, ENSG00000230035, MIR1290, ENSG00000286064, MICOS10, ENSG00000158747, PLA2G2D, PLA2G2F, PLA2G2C, CAMK2N1, ENSG00000289402, ENSG00000228823, ENSG00000289715, CELA3B, CELA3A, CDC42, ENSG00000271428, ENSG00000279625, C1QC,
ASAP3, MIR378F, H3P1, PNRC2, ENSG00000215905, STPG1, NIPAL3, NCMAP, ENSG00000264443, MIR6731, LDLRAP1, AL606491.1, ENSG00000255054, MTFR1L, AL020996.1, EXTL1, CNKSR1, CATSPER4, MIR1976, LOC124904769, ENSG00000229247, LOC124904813, RN7SL165P, GPN2, KDF1,
OSTCP2, SLC9A1, ENSG00000225990, ENSG00000224311, RNU6-48P, ENSG00000241547, CD164L2, LOC105376892, FGR, ENSG00000235912, SCARNA1, ENSG00000289576, RNU6ATAC27P, SNORA73B, ENSG00000279443, TRNAU1AP, SNHG12, SNORA16A, ENSG00000229388, AL360012.1, RNU11, SRSF4, LINC01648, ENSG00000231251, PUM1,
ENSG00000284543, TINAGL1, ENSG00000229167, ENSG00000235790, MIR4254, AL354919.1, TMEM39B, AL445248.1, CCDC28B, LCK, RN7SL122P, YARS1, FNDC5, ZNF362, A3GALT2, PHC2, ZMYM1, AGO1, LOC100128093, TEKT2, AL591845.1, AL596257.1, RSPO1, UTP11, POU3F1,
MYCBP, GJA9, AKIRIN1, MACF1, AL035404.2, HEYL, ENSG00000289711, TMCO2, ENSG00000213172, AL603839.2, GTF2F2P2, ENSG00000287743, CTPS1, SLFNL1, RNA5SP45, EDN2, HIVEP3, ENSG00000228776, FOXJ3, ZMYND12, PPCS, AC098484.2, CLDN19, ZNF691, TMEM125,
MIR6734, ENSG00000233674, LOC101929609, IPO13, B4GALT2, OOSP1P1, ENSG00000227994, RNU5F-1, RNU5D-1, RPS15AP11, BEST4, DYNLT4, ENSG00000290041, TOE1, RPL6P1, MAST2, LINC01398, DMBX1, KNCN, EFCAB14, MTND1P34, PDZK1IP1, ENSG00000226133, RPL21P25, ELAVL4,
LINC02808, FAF1, ENSG00000227742, RNA5SP48, ENSG00000229032, RN7SL290P, TUT4, LOC100652967, ENSG00000227644, AL445183.1, ENSG00000226938, NDC1, CYB5R5, ENSG00000256407, MRPL37, MIR4422, PIGQP1, ENSG00000260971, FYB2, DAB1-AS1, OMA1, AL035411.3, LOC101926907, ENSG00000290013, HSD52,
HOOK1, CYP2J2, LINC01748, AC099791.3, PATJ, ENSG00000271200, USP1, ATG4C, LOC124904732, CACHD1, MIR4794, ENSG00000234496, AK4, ENSG00000229294, ENSG00000224570, DNAI4, ENSG00000289394, SERBP1, RPS7P4, LRRC7-AS1, AL353771.1, ZRANB2-DT, LRRIQ3, FPGT, FPGT-TNNI3K,
ENSG00000233099, ACTG1P21, ENSG00000219201, DNAJB4, AC103591.3, ENSG00000233333, ENSG00000233008, TTLL7, LOC124904808, SAMD13, RPF1, SPATA1, GNG5, MCOLN2, DDAH1, SH3GLB1, CLCA4-AS1, ENSG00000235308, LOC128092251, ENSG00000231613, AL391497.1, ENSG00000287372, ENSG00000215873, RN7SL653P, PRKAR1AP1,
RN7SL824P, SNORA66, ENSG00000289544, ENSG00000225297, CHCHD2P5, ENSG00000234099, F3, ENSG00000288736, SLC44A3, ALG14, AL683887.1, FRRS1, ENSG00000226952, ENSG00000225169, AL445928.2, GPR88, ENSG00000271277, RNPC3, RNPC3-DT, CDK4P1, ENSG00000230932, AL355306.2, NTNG1, ENSG00000289612, VAV3,
VAV3-AS1, HENMT1, AL160171.1, PRPF38B, ENSG00000290126, ENSG00000228076, AKNAD1, GPSM2, ATXN7L2, ENSG00000228703, AL450468.2, CSF1, AHCYL1, KCNC4-DT, LAMTOR5-AS1, AL358215.2, ENSG00000283999, KCNA2, AL390195.1, ADORA3, LOC101928718, KCND3-IT1, AL354760.1, ST7L, CAPZA1,
AL603832.1, ENSG00000224167, ENSG00000228040, MAGI3, PHTF1, DCLRE1B, AP4B1, OLFML3, ENSG00000270780, SYT6, ENSG00000233730, LOC112268234, RN7SL420P, VANGL1, MAB21L3, MIR548AC, CD58, MIR320B1, VTCN1, AL358072.1, EMBP1, AL592494.2, ENSG00000290735, GPHRA, NBPF25P,
CD160, RBM8A, ENSG00000280778, HJV, PDZK1P1, RNVU1-2, MIR6077, PDE4DIPP6, ENSG00000274020, ENSG00000285062, ENSG00000289642, ENSG00000206828, LINC00869, SF3B4, VPS45, ENSG00000285184, MRPS21, TARS2, ADAMTSL4-AS2, MCL1, LOC107985203, CTSS, UBE2D3P3, AL590133.1, RNU6-884P,
ENSG00000233717, VPS72, RN7SL444P, AL391069.1, RIIAD1, RNU6-662P, MRPL9, OAZ3, LINGO4, RORC, AL450992.3, KPRP, SPRR1A, SPRR1B, S100A9, S100A15A, RN7SL44P, S100A16, SLC27A3, ENSG00000236327, CRTC2, JTB, JTB-DT, NUP210L, RNU6-239P,
IL6R, UBE2Q1, AL592078.1, CKS1B, MIR4258, ENSG00000289103, DCST1-AS1, EFNA3, TRIM46, SCAMP3, FDPS, RNU6-106P, ENSG00000223503, ENSG00000287839, SNORA80E, SCARNA4, RXFP4, RAB25, SEMA4A, PMF1, PMF1-BGLAP, TMEM79, GLMP, RHBG, MIR9-1HG,
IQGAP3, AL590666.3, AL590666.5, ETV3L, CYCSP52, FCRL5, FCRL3-AS1, OR10T1P, OR6K6, AIM2, OR10J2P, FCRL6, ENSG00000290105, SLAMF9, KCNJ9, ATP1A4, PEA15-AS1, ENSG00000235082, COPA, NCSTN, RNU4-42P, CD84, AL121985.1, USF1, ENSG00000289121,
USP21, PPOX, FCER1G, ENSG00000289141, COMMD6P1, FCRLB, RN7SL466P, OLFML2B, NOS1AP, DDR2, RNA5SP64, ENSG00000203307, FAM78B, ENSG00000234142, DUTP6, GPA33, CREG1, DPT, LINC00970, ATP1B1, SLC19A2, Z99572.1, F5, KIFAP3, VAMP4,
C1orf105, SUCO, SLC9C2, ENSG00000270084, MRPS14, KIAA0040, SCARNA3, LOC100129734, C1orf220, ANGPTL1, ABL2, KIAA1614, ENSG00000228918, ENSG00000233537, LINC01686, RGS8, NPL, KRT18P28, SMG7, ENSG00000289732, NCF2, APOBEC4, ENSG00000289581, IVNS1ABP, ENSG00000273004,
ENSG00000223847, LOC107985241, CDC73, ENSG00000290125, RNU6-609P, ENSG00000213045, LOC124900414, GPR25, IGFN1, LAD1, AC119427.1, ENSG00000223396, NAV1, AC092800.1, RNU6-501P, RNPEP, ENSG00000235811, CRIP1P3, GPR37L1, ENSG00000234761, ENSG00000290909, ADORA1, ENSG00000234775, SNORA77, LINC00303,
ETNK2, ERLNC1, PLEKHA6, LINC00628, LRRN2, NFASC, RPL13AP11, CNTN2, LEMD1, SLC45A3, AL713965.1, IKBKE, IL24, ENSG00000271680, FCMR, ENSG00000203709, ENSG00000228081, MIR4260, ENSG00000203706, ENSG00000279333, KCNH1, ENSG00000234233, ENSG00000238137, ENSG00000288738, AL356310.1,
NEK2, NEK2-DT, DTL, INTS7, AC092803.2, NSL1, TATDN3, ENSG00000282718, KRT18P12, AC096642.1, ENSG00000228536, SNORA36B, RAB3GAP2, LOC124904522, LOC101927143, ENSG00000225334, DNAH14, ENSG00000289962, ENAH, ENSG00000289602, LEFTY3P, EPHX1, AL591895.1, LEFTY1, ENSG00000289348,
PARP1, STUM, ENSG00000288674, PSEN2, ENSG00000227711, SNAP47, LOC105373289, ENSG00000233003, MIR3620, MRPL55, OBSCN, OBSCN-AS1, LOC124904535, LOC101927401, TRIM11-AS1, MIR6742, MIR4666A, RNF187, ENSG00000279306, ENSG00000215811, ENSG00000271399, LINC01736, PGBD5, CAPN9, CAPN9-AS1,
C1orf198, ENSG00000223393, FAM89A, TSNAX, TSNAX-DT, TSNAX-DISC1, ENSG00000287856, LOC105373170, MIR4427, ENSG00000236244, RPS15P2, AL355472.2, TARBP1, ENSG00000289057, ENSG00000228044, LINC02971, RBM34, ENSG00000289114, ENSG00000227962, TBCE, LOC124904559, ENSG00000235371, ERO1B, RPL35P1, RN7SKP195,
RPS7P5, PSMD2P1, AL133390.1, EXO1, ENSG00000288723, BECN2, TUBB8P6, ENSG00000277099, LINC01347, ENSG00000279774, AL590483.1, AL590483.2, ENSG00000225401, ADSS2, ENSG00000232793, KIF26B, LINC01743, ZNF670-ZNF695, ZNF670, FGFR3P6, ENSG00000224014, MIR3916, VN1R5, ZNF496-DT, OR3D1P,
OR11L1, ENSG00000226191, ENSG00000289367, LYPD8, ZNF692, ZNF692-DT, PGBD2, TUBB8, IL9RP2, ZMYND11, ENSG00000233021, DIP2C-AS2, MIR5699, WDR37, ADARB2, AL731533.1, PFKP, ENSG00000288566, AL139280.2, AL357833.1, LINC02639, UCN3, CALML5, CALML3, AL732437.1,
ENSG00000205488, LOC105376381, ENSG00000242147, ENSG00000228685, RN7SL445P, ASB13, TASOR2, RBM17, LINC02649, LINC00707, ENSG00000285988, ENSG00000289892, ITIH2, LOC124902542, AL162408.1, CELF2-AS2, CDC123, NUDT5, AL512770.1, CCDC3, PHYH, AL157392.4, LOC105376429, C1QL3, AL353576.1,
RSU1, LOC105376435, ENSG00000234961, CACNB2, ARL5B, ENSG00000238246, ENSG00000228860, ENSG00000278650, AL157831.3, COMMD3, COMMD3-BMI1, SPAG6, AL513128.3, MIR603, ARHGAP21, AL157385.2, FAM238A, RNU6-490P, LRRC37A6P, ENSG00000282996, ENSG00000237746, LOC124902596, RNU6-1067P, LOC105376473, SVIL-AS1,
ENSG00000274985, RNU6-908P, SVIL, ENSG00000288874, JCAD, AL353796.2, ENSG00000235679, AL590068.2, LOC124906892, ENSG00000286694, ENSG00000233190, ENSG00000228816, ITGB1, ITGB1-DT, ENSG00000271335, AL117339.4, ENSG00000225965, ZNF37BP, RNU6-1170P, ZNF33B, LOC105378268, BMS1, RNU6-885P, CSGALNACT2, CSGALNACT2-DT,
SNORD3J, ZNF487, ZNF485, CAP1P2, RPS19P7, ENSG00000230501, NCOA4, RPL23AP61, ENSG00000289636, ZNF488, FRMPD2, ENSG00000279822, ENSG00000231906, AC068898.1, ENSG00000233665, FAM170B-AS1, ERCC6, SGMS1, ENSG00000227121, PCDH15, ZWINT, LOC124902546, AC026391.1, SLC16A9, ANK3,
ENSG00000289834, ADO, EGR2, NRBF2, JMJD1C-AS1, ENSG00000216740, RPL21P92, ATOH7, RPL26P29, STOX1, ENSG00000214875, SRGN, SUPV3L1, HK1, TSPAN15, MTATP6P23, ENSG00000235645, ENSG00000224222, AIFM2, PALD1, ADAMTS14, TBATA, ENSG00000289739, UNC5B-AS1, SLC29A3,
CDH23, CDH23-AS1, C10orf105, PSAP, ENSG00000289592, ENSG00000280166, ENSG00000279502, P4HA1, AL731563.3, ENSG00000288559, SYNPO2L, POFUT4, PLAU, ENSG00000236900, ENSG00000213525, AC018511.2, AC018511.5, DUSP13B, SAMD8, COMTD1, ZNF503-AS1, ENSG00000223428, AC010997.2, ENSG00000213513, AL450306.1,
RN7SL284P, POLR3A, PPIF, RPS12P18, ENSG00000280355, SFTPD, ENSG00000279399, ENSG00000226466, GHITM, AL603756.1, GPR15LG, RPS3AP5, ENSG00000278333, MIR346, LOC124902473, LDB3, BMPR1A, AC067750.1, ENSG00000281974, FAM25A, ENSG00000271573, MINPP1, ENSG00000286445, RPL11P3, ENSG00000275693,
CH25H, ENSG00000232229, ENSG00000280560, HECTD2, MYOF, CEP55, RNA5SP323, SLC35G1, PAWRP1, ENSG00000270099, BLNK, LOC112268065, ENSG00000237169, UBTD1, HOGA1, ENSG00000249967, MARVELD1, ZFYVE27, SFRP5, MIR1287, AL138921.2, PKD2L1, SEC31B, MRPL43, TWNK,
NPM3, ENSG00000224302, NOLC1, NFKB2, PSD, MIR146B, ENSG00000228657, RNU6-1231P, BORCS7, ENSG00000270316, AL358790.1, RPS15AP29, NEURL1, NEURL1-AS1, MIR936, ENSG00000287779, ENSG00000228261, CFAP58-DT, MXI1, LOC105378482, ENSG00000289954, RBM20, RNA5SP327, SHOC2, BBIP1,
ACSL5, AL157786.1, ENSG00000225292, RNU7-165P, CASP7, VWA2, RN7SL384P, MIR3663, AL391988.1, LINC01561, AC009988.1, AC063960.1, TACC2, RNU6-728P, ENSG00000286114, SPADH, FAM24B, C10orf88B, PSTK, AL357127.1, ENSG00000232334, FAM53B, AL731577.1, EDRF1, EDRF1-DT,
AL158835.2, UROS, BCCIP, FANK1-AS1, C10orf90, NPS, AL390236.1, AL390763.1, AC016816.1, ENSG00000279982, JAKMIP3, ENSG00000235010, LRRC27, ENSG00000226900, VENTX, CALY, MIR3944, PAOX, ENSG00000254536, OR6L2P, OR6L1P, CLUHP5, AC136475.3, PGGHG, ENSG00000251661,
IFITM3, PKP3, AC137894.1, HRAS, LMNTD2-AS1, PHRF1, AP006621.4, ENSG00000279672, AP006621.2, AP006621.1, CRACR2B, CD151, CHID1, LINC02688, MUC5AC, MIR6744, ENSG00000285985, BRSK2, MOB2, DUSP8, KRTAP5-1, KRTAP5-4, FAM99A, AC068580.1, ENSG00000250644,
AC068580.5, ENSG00000230834, SYT8, TH, MIR4686, AC124057.1, TRPM5, ENSG00000276015, KCNQ1-AS1, RNU1-91P, ENSG00000236710, MRGPRG, MRGPRG-AS1, AC127526.4, LOC101927708, NUP98, STIM1, MMP26, OR51F1, OR51A7, OR51I1, ENSG00000224295, OR52B6, TRIM22, SMPD1,
TRIM3, LOC644169, AC091564.5, MRPL17, OR2AG2, OR10A4, RPL7AP55, AC116456.1, LMO1, LOC124900315, ENSG00000255159, TMEM9B, ENSG00000254860, NRIP3, NRIP3-DT, TMEM41B, SNORA23, SBF2-AS1, LYVE1, ENSG00000255123, MIR8070, MICAL2, LINC00958, LINC02548, RRAS2,
PDE3B, CALCB, CALCP, ENSG00000250640, INSC, ENSG00000254789, ENSG00000213785, PLEKHA7, LINC02729, MRGPRX4, SAA2, HPS5, GTF2H1, LDHA, AC084117.1, LDHAL6A, AC027544.2, PTPN5, AC103974.2, MRGPRX6P, MRGPRX10P, MRGPRX9P, ZDHHC13, E2F8, NAV2-AS4,
HTATIP2, LINC01495, LOC105376588, GAS2, LUZP2, ENSG00000242527, BDNF, AC110058.1, AL353699.1, HNRNPA3P9, QSER1, ENSG00000254537, AL049629.1, CD59, FBXO3, AC113192.1, CAPRIN1, EHF, FJX1, KRT18P14, ENSG00000241228, PRR5L, TRAF6, ENSG00000280331, API5,
PPIAP41, HSD17B12, ENSG00000243721, ENSG00000283393, ENSG00000246250, ALKBH3-AS1, AC087521.3, CD82-AS1, LINC02704, PRDM11, ENSG00000254497, AC018716.2, AC103855.3, LOC124902665, SLC35C1, CRY2, AC068385.1, FREY1, PEX16, MIR4688, AC127035.1, CKAP5, LRP4-AS1, AC090589.3, ARFGAP2,
MADD-AS1, ENSG00000283338, MYBPC3, SPI1, MIR4487, SLC39A13, SLC39A13-AS1, RAPSN, FAM180B, MTCH2, YPEL5P2, ENSG00000254879, ENSG00000255442, ENSG00000255485, LRRC55, SLC43A3, RN7SKP259, SLC43A1, RN7SL605P, OR5BA1P, OR5AZ1P, OR5BL1P, OR9Q1, LPXN, GLYATL1,
GLYATL1-AS1, ENSG00000288788, FAM111A-DT, LOC100422399, PFPLP, OR5AN1, OR10V2P, AP000640.1, CBLIF, MS4A5, MS4A1, CCDC86, CD5, VPS37C, TKFC, DDB1, TMEM138, SAXO4, AP003559.1, LOC101927495, ENSG00000255947, MIR1908, MIR6746, LINC02733, SCGB1D4,
AP003306.2, AP001363.1, ROM1, B3GAT3, UQCC3, LRRN4CL, MIR6748, TMEM223, MIR6514, CHRM1-AS1, ENSG00000285388, SLC22A8, TUBAP7, ENSG00000256847, SLC22A10, PLAAT4, PLAAT2, RTN3, ZFTA, AP006333.2, STIP1, ENSG00000289486, RPS6KA4, LINC02724, ENSG00000237363,
SLC22A12, NRXN2, MIR6750, MIR6749, PPP2R5B, GPHA2, NAALADL1, CATSPERH, MIR6751, CDC42EP2, TIGD3, ENSG00000289231, ENSG00000275948, ENSG00000290061, ENSG00000279093, FAM89B, KCNK7, MAP3K11, MIR4489, KAT5, AP001266.2, OVOL1-AS1, OVOL1, AP001266.1, C11orf68,
DRAP1, TSGA10IP, SART1, CST6, AP006287.3, KLC2, AP001107.4, ENSG00000254855, ENSG00000289560, CD248, AP001107.6, RNU1-84P, LOC124900311, DPP3, ENSG00000255517, ENSG00000256349, ENSG00000250105, RBM4, PC, SYT12, KDM2A, AP001885.3, ANKRD13D, TBC1D10C, GPR152,
TMEM134, MIR6752, GSTP1, ENSG00000231793, ALDH3B2, OR7E145P, ENSG00000285537, ENSG00000254447, ENPP7P7, NDUFA3P2, MRGPRF-AS1, MRGPRF, AP003071.1, SMIM38, LOC338694, LINC01488, DNAJB6P5, AP007216.1, RNU6-1175P, ENSG00000254417, PPFIA1, ENSG00000289074, ENSG00000255329, ENSG00000279459, SHANK2,
SHANK2-AS3, ACTE1P, ENSG00000254924, KRTAP5-14P, UNC93B6, AP003498.1, AP003498.2, NUMA1-AS1, LRRC51, LRTOMT, ENSG00000256518, FOLR1, ENSG00000228286, AP000593.3, AP003785.1, CLPB, ENSG00000276109, RNU7-105P, PDE2A, ENSG00000256007, RPS12P20, ARAP1, ENSG00000285693, LOC100419713, RAB6A,
AP002770.1, PAAF1, COA4, AP003717.1, SPCS2, XRRA1, NPM1P50, ENSG00000284722, OR2AT4, OR2AT1P, SLCO2B1, MIR326, KLHL35, GDPD5, UVRAG, ENSG00000255507, LINC02761, AP001189.4, AP003119.3, GDPD4, ENSG00000224829, PAK1, AP003680.1, THRSP, TENM4,
ENSG00000227097, PRCP, ENSG00000279900, ENSG00000269939, CCDC90B, HNRNPCP6, TMEM126A, ENSG00000255471, RNU6-1135P, GRM5, RPL7AP57, ENSG00000279684, CEP295, ENSG00000227593, IZUMO1R, MRE11, ANKRD49, SRSF8, ENSG00000245552, AP000820.2, CEP57, MIR1260B, LOC643381, ENSG00000255547, RN7SL222P,
CASP4LP, MSANTD4, SLC35F2, CUL5, AP003307.1, AP002433.2, NPAT, ATM, POU2AF1, RNU2-60P, LOC100132078, PPP2R1B, CFAP68, FDXACB1, ENSG00000258529, DIXDC1, AP000907.2, ENSG00000227487, AP003170.4, AP002518.2, ENSG00000278945, ZPR1, APOA5, AP006216.3, ENSG00000235910,
PCSK7, RNF214, LOC124900313, RN7SL828P, TMPRSS4, SMIM35, CD3E, CD3G, AP000941.1, AP004609.1, UPK2, VPS11, LOC124902769, HINFP, NLRX1, DRC12, MIR6756, RNF26, USP2, KRT8P7, RNU6-1123P, NECTIN1-AS1, NECTIN1, ENSG00000254854, AP001360.3,
LINC02744, AP001360.1, TRIM29, GRIK4, LOC101929227, TRPC6P5, RPL34P23, LOC124900305, ESAM-AS1, ENSG00000149557, EI24, RNU6-1156P, STT3A, RNU2-35P, ENSG00000260209, ENSG00000255027, AP001893.3, TIRAP-AS1, ST3GAL4, ENSG00000278215, LOC101929473, LINC02725, ENSG00000288975, NFRKB, ENSG00000255057,
ENSG00000255535, RPL34P21, SNX19, NTM, RNU6ATAC12P, LINC02730, ENSG00000254481, AP004550.1, ENSG00000256263, ENSG00000256948, AC026369.2, SLC6A12, KDM5A, CCDC77, LOC105369595, NINJ2-AS1, ENSG00000275811, MIR3649, ENSG00000256769, ENSG00000203648, LINC02371, ENSG00000255669, ENSG00000256030, ENSG00000288984, ENSG00000234589,
ENSG00000227081, PARP11-AS1, ENSG00000272921, GALNT8, GAU1, KCNA6-AS1, LOC390282, RN7SL69P, AC005845.1, CD9, LTBR, CD27, ENSG00000276718, IFFO1, LPAR5, RNU6-781P, COPS7A, AC125494.3, ENSG00000288814, AC125494.2, CD4, GPR162, ENO2, RPL37P20, ENSG00000257078,
C1R, RNU6-485P, CLSTN3, AC018653.3, ENSG00000255977, RPS20P29, FOXJ2, NECAP1, FAM86FP, AC092745.5, RPS3AP43, AC092746.1, ENSG00000256661, M6PR, LOC105369728, ENSG00000291107, CLEC12B, CLEC9A, RN7SKP161, KLRK1-AS1, KLRC2, ENSG00000255641, TAS2R8, ENSG00000255790, DDX55P1,
RNU7-60P, LINC01252, RNU6-318P, MANSC1, RPL23AP66, ENSG00000271215, EMP1, RN7SKP134, ENSG00000214772, ENSG00000255892, RPL7P6, AC053513.2, C2CD5, LINC00477, RN7SL38P, RN7SKP262, AC019209.3, RASSF8, AC022509.4, AC023051.1, ENSG00000256640, SMCO2, BMAL2-AS1, ENSG00000274075, ENSG00000270766,
MREGP1, ENSG00000283256, RNU5F-4P, RPL31P50, ETFBKMT, H3-5, ENSG00000252204, ENSG00000256987, AC026356.2, AC087588.2, ENSG00000256986, TUBB8P4, ENSG00000258278, ENSG00000274293, ABCD2, LINC02471, ENSG00000257228, AC090630.1, YAF2, PPHLN1, MIR7851, SNORA74, SLC38A4-AS1, ENDOU, AC004466.1,
HDAC7, AC004466.2, ENSG00000257488, PFKM, ENSG00000269514, ZNF641, AC090115.1, LYLDT1, ENSG00000197376, OR11M1P, KANSL2, DDX23, WNT10B, DDN, ENSG00000288710, TUBA1A, PRPH, KCNH3, AC020612.4, MCRS1, BCDIN3D, LINC02396, LINC02395, ASIC1, SMARCD1,
ENSG00000278842, LARP4, RNU6-769P, HIGD1C, DAZAP2, SMAGP, BIN2, CELA1, AC068987.1, TAMALIN, NR4A1, SMIM41, ENSG00000257830, KRT81, KRT85, ENSG00000258253, ENSG00000257844, KRT5, KRT73, KRT77, KRT4, KRT78, AC068888.2, SOAT2, ENSG00000257808,
CSAD, ZNF740, MYG1-AS1, AMHR2, RPL31P51, ATP5MC2, MIR196A2, HOXC9, HOXC-AS2, HOXC5, MIR3198-2, SCAT2, NFE2, COPZ1, ITGA5, NCKAP1L, MUCL1, OR10U1P, ENSG00000179899, OR10P1, PSMB3P1, ENSG00000257384, GDF11, AC073487.1, PYM1,
DGKA, ENSG00000237493, ANKRD52, IL23A, RNU7-40P, APOF, AC024884.2, ENSG00000274569, RNU6-343P, SNORD59A, SDR9C7, ENSG00000278400, RDH16, LOC390332, ACKR5, COXFA4L2, R3HDM2-DT, MBD6, DDIT3, SLC26A10P, ENSG00000242990, AC025165.4, ENSG00000257288, LOC124903101, RASSF3,
ENSG00000280320, RNU6ATAC42P, ENSG00000255700, GRIP1, CAND1, LINC02408, DYRK2, ENSG00000279505, LYZ, RPS26P45, CNOT2, PRANCR, ENSG00000279530, LOC124900332, ENSG00000257991, TPH2, ENSG00000257723, ATXN7L3B, AC025257.1, ENSG00000258077, ENSG00000258091, ENSG00000257839, NAP1L1, E2F7, SYT1,
ENSG00000257191, ENSG00000258048, SNRPGP20, LOC105369887, AC010201.2, ENSG00000258125, LOC105369908, SOCS2, SOCS2-AS1, RN7SL483P, ENSG00000258357, KRT19P2, MIR492, NR2C1, ENSG00000289510, FAM149DP, RNU6-735P, ENSG00000241556, METAP2, NTN4, ENSG00000289949, ENSG00000257169, ENSG00000258846, AC007656.2, RNU4-41P,
LINC02453, TMPO, TMPO-AS1, SLC25A3, GARIN6, SLC17A8, NR1H4, GAS2L3, RNU6-768P, ENSG00000202249, RNA5SP367, LOC124900318, ENSG00000257681, TTC41P, HSP90B1, MIR3652, CHST11, KRT18P20, ALDH1L2, ENSG00000277715, TCP11L2, AC007649.1, PWP1, ENSG00000258072, WSCD2,
SSH1, RNU6-361P, FAM222A, ENSG00000256351, TCHP, ANKRD13A, ENSG00000286220, ENSG00000290863, VPS29, RAD9B, ENSG00000278993, RN7SL387P, HVCN1, ENSG00000241286, VHRT, ENSG00000257539, MIR6761, ADAM1B, ENSG00000257624, MIR6861, ENSG00000201428, OAS1, AC004551.1, DTX1, RASAL1,
CFAP73, AC089999.1, DRC10, TPCN1, AC089999.2, AC083806.3, TESC, ENSG00000258285, FBXO21, KSR2, AC131159.2, AC131159.1, TAOK3, LOC124903031, AC026367.3, AC026367.2, MIR1178, GCN1, AC004263.1, PLA2G1B, COQ5, ACADS, OASL, ENSG00000279001, MIR7107

Transcription factor: TCF4 (transcription factor 4)
